# WAY-347639

Organism: Homo sapiens
Source: Probes & Drugs

Targets (5):
- AMPC: biochemical pActivity 5.5
- LMNA (lamin A/C): biochemical pActivity 4.6
- MAPT (microtubule associated protein tau): biochemical pActivity 4.95
- PTPN11 (protein tyrosine phosphatase non-receptor type 11): biochemical pActivity 5.0
- TGR: biochemical pActivity 5.45
